Organism: Drosophila melanogaster
Source: Alliance of Genome Resources curated wild-type expression

Genes expressed here (1):
- Gr59c (Gustatory receptor 59c): (adult stage, in situ reporter) PMID:36692370

Structure: narrow bitter-sensing neuron of the labellum I-a
Bitter-sensing gustatory receptor neuron of the labellum that innervates a narrowly-tuned bitter sensillum of the labellum belonging to group I-a. They express Gr59c, but not Gr28a (Weiss et al., 2011).
Identifier: FBbt:00048158
Parent terms: is a bitter-sensing neuron of labellar taste bristle
